# CHIC2

Organism: Homo sapiens
Source: miEAA, miRTarBase mature

microRNAs (3):
hsa-miR-124-3p hsa-miR-197-3p hsa-miR-29c-3p
